microRNA set: Hnrnpa1
Species: Mus musculus
Database: miEAA, miRTarBase mature

microRNAs (1):
- mmu-miR-149-5p
